GO term: sodium:proton antiporter activity
Species: Macaca mulatta
Database: Gene Ontology annotations
Description: Enables the transfer of a solute or solutes from one side of a membrane to the other according to the reaction: Na+(out) + H+(in) = Na+(in) + H+(out).
Identifier: GO:0015385
Synonyms: sodium/hydrogen antiporter activity; sodium:hydrogen antiporter activity; sodium:hydrogen exchange activity; sodium:hydrogen exchanger
Parent terms: is a sodium ion transmembrane transporter activity; is a metal cation:proton antiporter activity
Child terms with annotated genes: L-glutamine, sodium:proton antiporter activity (1); L-asparagine, sodium:proton antiporter activity (1); L-histidine, sodium:proton antiporter activity (1); neutral amino acid, sodium:proton antiporter activity (1)
Aspect: molecular function
Evidence codes: IBA biological aspect of ancestor; IEA electronic annotation

Genes annotated directly (6):
- CHP1 (calcineurin like EF-hand protein 1): enables, IEA
- SLC9A1 (solute carrier family 9 member A1): enables, IEA; IBA
- SLC9A4 (solute carrier family 9 member A4): enables, IEA; IBA
- SLC9A8 (solute carrier family 9 member A8): enables, IEA; IBA
- SLC9B1 (solute carrier family 9 member B1): enables, IEA
- SLC9B2 (solute carrier family 9 member B2): enables, IEA

Genes annotated directly: enables, IBA; IEA (8):
SLC9A2, SLC9A3, SLC9A5, SLC9A6, SLC9A7, SLC9A9, SLC9C1, SLC9C2

Further genes annotated to more specific terms (2):
SLC38A3 SLC38A5
